# rash

Organism: Homo sapiens
Source: Harmonizome dataset GeneRIF Biological Term Annotations
Set type: biological term
Association: gene-biological term associations from literature-supported statements describing functions of genes
Measurement: association by literature curation

Genes (19):
- ABCC2 (ATP binding cassette subfamily C member 2)
- ABCG2 (ATP binding cassette subfamily G member 2 (JR blood group))
- C1QA (complement C1q A chain)
- CYP2D6 (cytochrome P450 family 2 subfamily D member 6 (gene/pseudogene))
- EGFR (epidermal growth factor receptor)
- FGFR3 (fibroblast growth factor receptor 3)
- HLA-A (major histocompatibility complex, class I, A)
- HLA-B (major histocompatibility complex, class I, B)
- IKZF1 (IKAROS family zinc finger 1)
- IL4 (interleukin 4)
- ITGAM (integrin subunit alpha M)
- MDGA2 (MAM domain containing glycosylphosphatidylinositol anchor 2)
- MTHFR (methylenetetrahydrofolate reductase)
- NLRP1 (NLR family pyrin domain containing 1)
- RASGRP3 (RAS guanyl releasing protein 3)
- SERPINE1 (serpin family E member 1)
- SLC15A4 (solute carrier family 15 member 4)
- TSC2 (TSC complex subunit 2)
- TYK2 (tyrosine kinase 2)
